Set: mir762
Species: Homo sapiens
Database: Harmonizome dataset GeneRIF Biological Term Annotations
Description: microRNA 762. microRNAs (miRNAs) are short (20-24 nt) non-coding RNAs that are involved in post-transcriptional regulation of gene expression in multicellular organisms by affecting both the stability and translation of mRNAs. miRNAs are transcribed by RNA polymerase II as part of capped and polyadenylated primary transcripts (pri-miRNAs) that can be either protein-coding or non-coding. The primary transcript is cleaved by the Drosha ribonuclease III enzyme to produce an approximately 70-nt stem-loop precursor miRNA (pre-miRNA), which is further cleaved by the cytoplasmic Dicer ribonuclease to generate the mature miRNA and antisense miRNA star (miRNA*) products. The mature miRNA is incorporated into a RNA-induced silencing complex (RISC), which recognizes target mRNAs through imperfect base pairing with the miRNA and most commonly results in translational inhibition or destabilization of the target mRNA. The RefSeq represents the predicted microRNA stem-loop. [provided by RefSeq, Sep 2009] (NCBI Entrez Gene Database, 100313837)
Set type: biological term
Association: gene-biological term associations from literature-supported statements describing functions of genes
Measurement: association by literature curation

Genes (3):
RNASE7, IL33R, MIR762
